# SRSF4 (serine and arginine rich splicing factor 4)

Organism: Homo sapiens
Source: ChIP-Atlas target genes
Method: ChIP-seq peaks within 1 kb of the transcription start site, averaged over public experiments; at most 1,000 genes are listed

Genes ranked by mean peak score (1000):
SMARCD2, MTRNR2L8, KANSL3, SYT7, E2F6, H4C11, TJP3, H3C15, H3C14, H4C12, FLOT1, ADGRL1, WWOX, ID1, MMP15, FUS, H2BC21, H2AC21, H2AC20, MTRNR2L2, PCK2, NRL, POFUT3, H4C3, ADI1,
ENOSF1, ARID1A, ACTB, H2AC19, H2AC18, MEMO1, HERPUD1, EIF1, PGBD4, EMC7, KIF16B, EXD1, CHP1, FAM53C, CDC25C, NT5DC2, UCKL1, EEF1A1, RABGGTA, H3C2, SRSF6, H3-3B, TRNAU1AP, PEX39, IQSEC3,
PCIF1, EXOSC6, DDAH2, EDC4, KLF6, INO80C, CD320, H4C15, H4C14, RAD23A, ABCC6, PPIA, POMZP3, ITGB1BP1, CPSF3, PDE8A, SUMF2, SCRIB, MAML3, SCML1, CUL7, CST3, SLC38A2, PRDX1, H1-4,
PHF1, BRD2, SLC7A5, CEBPB, TRIB3, H3C3, GGA2, H2BC11, H2AC11, FTH1, FAM131A, H2BC17, H2AC17, NARF, EPN1, LZTR1, SACK1D, DDIT4, ARFGAP2, LDHA, ATF4, IER3, ATG10, NFKBIZ, SLC39A6,
SIRT4, KMT2C, H1-2, MCL1, ZNF609, SIRT7, TLCD1, GCLC, HNRNPAB, HAAO, SRSF2, MFSD11, TBCD, NXF1, CAMKK2, DHCR24, SERPINB9, SRSF7, DDX1, TMSB10, KRABD2, KDSR, PLEKHA8, ABCB6, RHOB,
NAGK, MIA2, SUN2, CALR, LSR, NCOA5, USP3, H2AX, HINT2, HDAC4, MRPL40, HIRA, EIF4A1, MTRNR2L9, PA2G4, E2F3, HMGN2, FITM2, LHB, VSNL1, DPY19L4, TRAPPC9, TRIM28, DNAJA1, APTX,
TOB1, GET4, WDR74, PYGO2, LOC101928120, FAAH, EIF4A2, DDX3X, NFE2L2, LATS1, H2BC5, EGR1, KPNA2, C18orf32, ZNF34, CASC3, RBM12, CPNE1, JUNB, AP5S1, NAE1, ING5, MTHFD2, TUBB2A, NSFL1C,
DIDO1, DDX59, AMDHD2, LNPEP, SRCAP, PHLDA1, LOC730183, FOSL1, B3GALT4, NBPF1, N4BP3, PARK7, H3C13, H2BC18, GLUL, DNAJA3, TM9SF1, SRSF5, PTP4A1, DDX19B, AARS1, KLLN, CASZ1, ARHGAP35, SECISBP2,
TOB2, DDRGK1, LRRC73, H3C4, CENPBD1P, FAM222B, JPT1, UBC, ATF3, PREB, EGLN2, CDH24, HBQ1, THOC6, IMPDH2, HCFC1R1, C6orf136, SETD6, LOC100287896, LIPT2, TIMP3, NPB, UBOX5, SMARCA4, SLC39A7,
RXRB, REX1BD, FASTKD5, DECR2, USP19, PLIN2, MAT2A, PLS1, CISD3, CCDC85B, TNFSF9, H2BC12, H2AC12, EEF2, FOXQ1, CCN2, BCAR1, PRKAG1, D2HGDH, UFSP1, TOP3B, NOL7, GAPDH, DARS1, ZFAND5,
UAP1, HNRNPA3, GCN1, ADARB1, DNAJC9, VPS28, SH3BGRL3, UBE2V1, PDF, UBE2S, NUBP1, MKNK2, TNFRSF19, MAZ, SGSM3, PSAT1, MST1, STIP1, CALM1, SFXN5, MYLIP, METTL9, ODC1, NOMO3, SFPQ,
RRM2, RPS3, NOCT, UGDH, ART5, PPIF, MIB2, ZMIZ1, RPLP0, EIF5, STARD7, FAM222A, NUCLEOLIN, TMSB4X, SPPL2B, SDF2L1, LSM7, CFLAR, TXNDC11, RPL13, CFL1, NASP, SESN2, RPL35, ARPC5L,
ACTL6B, RPS2, NOMO2, LENG9, IRF1, CRTC2, ORAI3, DHRS4L1, WDR4, ZSCAN30, ZC3H6, SPTAN1, NOMO1, LRPPRC, EIF4A3, DNAJB4, PANK1, RUSF1, RPP38, HSPA5, ALG1, ZNF337, STK16, GLB1L, SLC1A5,
INTS15, LRCH4, GPN2, FBXO24, NDUFAB1, METTL8, IPO4, DCAF17, SOD2, INTS10, WDR90, UBE2L3, TFRC, RPSA, CANX, SLC25A6, ATRN, RNASEH2C, PPP1R35, HSP90AB1, DELE1, ING1, DHRS4L2, SGMS1, ACADVL,
RCE1, DNAJB1, ZNF653, SLC25A51, F2RL3, GZF1, ERN1, HNRNPL, HNRNPH1, ANO10, ABHD5, TF, NUP62, IL4I1, ATF5, SOCS1, RPL10A, MNT, IDUA, PPP6R1, N4BP2, VARS2, PALB2, DCTN5, ENTPD6,
CCDC50, YTHDF2, CC2D1B, RAB35, MTHFD1L, MIF4GD, DUSP28, ANKMY1, NSD2, HSPB1, CPSF1, AIF1L, KLHL21, ADPGK, ADK, PRDM15, TPI1, SLC39A4, H2BC26, H2AC25, YPEL1, RMI1, PNPLA2, HNRNPK, DVL2,
KCNJ4, TUBB4B, PIP5KL1, HNRNPU, RAP2B, RTL10, GNB1L, FSCN1, ZNF425, ZNF398, POLE4, HSPA1B, FOS, APOB, ALKBH5, POLR2J3, IMMT, SLX9, ATXN2L, XPOT, TMEM106B, PLA2G12A, CIRBP, ARHGAP22, CYP27A1,
FAM174C, LRATD2, HEXB, FASN, AKAP8, NHEJ1, EIF4G2, DGAT1, TUBGCP3, ZNF554, PRKRA, PJVK, MLX, PTMA, DCXR, TP53INP2, PSMD3, PABPN1, SEH1L, IDE, CNP, JUND, VCP, SYNRG, VEGFA,
SCO2, RPL14, PSMG1, CSE1L, BUD13, AMD1, TRAM2, RABL2B, H1-0, CRKL, CDKN1A, UGT2B10, TUBA1B, HP1BP3, H2AC16, ENO1, BSCL2, H2BC7, H2AC7, EPS15, HSPG2, SLC25A13, RPN2, MROH8, FKBP9,
DNPH1, TAOK2, NRF1, FN1, SLC38A10, IER5L, COX5A, CHAC1, TMPO, RPLP1, MAVS, HMCES, DYNLL2, GORASP2, ALDOA, ZNF7, JPT2, DISP3, SYTL1, SETD5, MTFR1L, ZNF517, TAF9, RAD17, FLYWCH1,
AK6, SRA1, ROCK2, PCBD2, ECI1, ZFP69B, SLC3A2, PYCR2, OSBPL5, CITED2, GMEB2, SMOC1, P4HB, ITGAV, H3-7, ZNF143, SNTB2, PHF3, ZNF74, RNPS1, GRPEL1, TAF4, ANKRD26, VPS37D, TTPAL,
RABGEF1, HSP90AA1, ARL8B, MRPS26, FOXK2, NT5DC1, GPAA1, EHD1, ZC3H12A, THEM6, TARDBP, SS18L2, SEC22C, EEF1AKMT1, VASN, PSMB10, POLDIP3, MEPCE, SLC35E2B, NPRL3, AP5B1, ATXN7, ASNS, CD2BP2, MAPK1,
LONP1, CATSPERD, SCAMP1, YEATS2, STMN1, DUSP1, THAP7, SPATC1L, MAPRE1, ZNF800, ZBTB45, WAC, UQCRC1, MNMIP1, PDIA3, LRP2BP, ANKRD37, KRT18, CCDC57, SPHK1, KAZALD1, CYREN, TMEM216, OGDH, IST1,
PHF19, PRR7, UBA52, MFAP3L, BNIP2, RAB36, PLK3, KCNH2, AHCTF1, PRELID3A, CD2AP, ARL6IP4, ZFP1, SREBF1, RGL2, PITHD1, NBPF15, MTRNR2L10, CTSB, PEX3, HECTD1, C14orf119, ADAT2, ACIN1, TUBB3,
SLC20A1, SLC16A1, RIPK1, TOR3A, THTPA, RPS8, PTPRA, ATR, RNF225, FLNC, DHRS2, GTF2H2C_2, GTF2H2C, TMEM230, SNRNP70, STYXL1, SNAPC5, PKIG, HS1BP3, HEXD, UNC119, YBX1, VPS9D1, TRNP1, STX5,
PDIA4, MANBAL, KCNAB2, ELOA, TRAPPC11, SYCE2, STK4, RWDD4, NUDT19, GCAT, CCNL2, CAPS2, ACYP2, POM121C, DNASE1L2, BMI1, UNC5A, TNIP2, TANGO2, SPOUT1, RBL1, PUS7, MCCC2, MATR3, CPPED1,
ARVCF, ABL1, NCOA3, LRRC1, IBA57, H2BC13, H2AC13, GNB1, CLDN5, CD55, NIBAN1, MSANTD2, FAM120B, EIF3B, DYNC2I2, XRCC2, ATAT1, TENT4A, SEC16A, FBXO5, FAM13B, C9orf163, ARL8A, WDR27, TMEM87B,
SEPTIN9, RALY, PGS1, POFUT4, XTBD1, C6orf120, XBP1, TRIM24, TMEM214, SSBP2, HOXB9, DGCR8, DDX5, STK35, SEPTIN11, RPL22, POLA2, PDLIM7, CLUH, PIM2, MLST8, HEXIM2, WIPF2, RAB11FIP1, ESYT2,
CPLX2, RRP36, PRR14, PIP4K2B, MKRN2, MED15, IPO7, H2AC4, TTI2, SLC35A4, PSMD12, DGCR6L, APBB3, ZNF593, TSSK3, TMEM123, SDCBP2, RAD50, FAM229A, CCNDBP1, C1orf232, UNC5B, TOMM34, SQSTM1, POLG2,
LANCL2, ERGIC3, VAMP5, TMEM177, SCARB1, PXT1, PPM1F, NUDT18, KCTD20, H2BC8, H2AC8, GABARAPL2, DPY19L3, ANKRD39, ZCCHC7, PPM1N, NUDT16L1, MTG1, MAN2C1, EPS8, CYP2R1, CXCL2, CEMP1, C22orf39, NINL,
NFKBIA, SDHA, RMDN2, TRAPPC14, HNRNPF, CCDC127, ZNF219, TMEM120A, RPL8, DSP, APLP2, TRPC4AP, SURF6, SLC33A2, GFOD2, CRELD1, ZER1, ZCCHC3, USP48, TUSC2, SLC27A4, PARD6A, PACS1, IL1R1, GTF2H2,
DIS3L2, BHLHE40, ACD, WBP2, RSAD1, MRNIP, MLXIPL, IMP3, GDI2, ABTB2, ZYX, TSPAN4, TNFRSF6B, RTKN, RMND5B, POLR2L, GAL, APRT, WDFY1, UBE2C, TUBA1C, SAMHD1, KHK, IGF2R, GSAP,
UBP1, SGF29, RHOF, RABGAP1L, LRRC59, TOP1, MTR, FNBP4, CYB561D1, CHMP4A, CENPS-CORT, CENPS, ACSL3, TRIM11, STX16, PCCB, MXD1, MORC3, DNMT1, CNNM3, ASF1B, TP53BP2, SYNJ2, RABL2A, MRTFB,
GPX1, EIF4G1, CBR1, ATAD3A, ANKRD18B, STX18, SRCIN1, RIC8A, PTPRU, PPM1G, NEU1, EZH1, EMC9, BET1L, ANKRD36C, UBE2D3, TMX4, THAP3, SLC25A1, MICU3, GLO1, GLI4, ERRFI1, CSRNP1, ZNF792,
ZNF280D, ZNF23, VPS37C, TMEM39B, TMEM225B, TESC, SYNCRIP, STAT1, SNAP47, RPS5, REPS1, MVD, JMJD4, ID2, GOLGA4, FDX2, CXorf38, NUP153, MED23, MAP3K2, MAFF, IER5, FRYL, FAM78A, ACTN4,
A2M, TRUB2, THBS1, SLC35H1, COQ4, ATL2, THOC3, SLC39A10, SLC30A5, RDH14, PSMD9, MOGAT1, MICU2, HSPE1-MOB4, HSPE1, HSPD1, HPD, EIF3J, DNMT3B, ZC3H10, DYNLT4, SLC25A3, SEPTIN5, RAD54L2, MAPK8IP3,
LSM2, FAM133B, CCDC107, ZNF69, TRRAP, TIGD5, RPS19, NUDC, LIMS1, GTF2A1, GINS1, EEF1D, DHRS11, DCAF11, CSRNP2, ARL4D, ZYG11A, WASF2, SEPHS2, KMT5B, EIF3CL, EIF3C, DGCR2, C5orf24, UBR4,
TNFRSF10B, SPSB2, SMG5, SELENOP, RPL18A, PRDX2, KRTCAP3, KISS1R, HAUS4, GRAMD2A, GLRX2, GID8, DNAJC10, MTRFR, BCR, TMEM129, TACC3, SRXN1, SMTN, PAXIP1, NDST2, MRPS2, FIBCD1, DYNLRB1, CILK1,
CCN1, PIERCE1, C6orf47, AHCY, TEX22, NDRG2, KCTD18, JUP, CHRM4, ATP1B1, ARHGAP4, TINF2, RPL3, RNASET2, PSMF1, MRPL21, IGHMBP2, GRB2, GPS2, TIMCC, WDR45B, VAX2, TLCD2, SRRM3, SMC4,
RNF130, RFWD3, RAF1, PHACTR4, MTA2, LARP1, INPP5K, BRWD1, UBE2Z, STAG1, RIMBP3C, RIMBP3B, POMT1, NDUFV3, CTCF, ATF1, ZNF25, VMA12, SRD5A3, POR, POLDIP2, PDRG1, NRARP, IKBKG, HLCS
